Organism: Homo sapiens
Source: miEAA, miRTarBase mature

microRNAs (14):
hsa-miR-1224-5p, hsa-miR-124-5p, hsa-miR-128-3p, hsa-miR-1304-5p, hsa-miR-216a-3p, hsa-miR-27a-3p, hsa-miR-27b-3p, hsa-miR-3681-3p, hsa-miR-3915, hsa-miR-3928-3p, hsa-miR-4496, hsa-miR-4689, hsa-miR-548c-3p, hsa-miR-6858-5p

microRNA set: HLA-DRA
